# PLAGL1 (PLAG1 like zinc finger 1)

Organism: Homo sapiens
Source: ChEA3 tissue library, lung
Content: genes co-expressed with the factor in samples of this tissue

Co-expressed genes (300):
NHSL1 DLC1 TCF21 PLEKHH2 WSB1 EDNRA DNAAF9 NKD1 TBX4 TBX5 ZNF662 GDF10 RBPMS ABCA8 PRDM6 PTPN21 AXIN2 GAB1 SCN7A RSPO2 ZNF300P1 VSTM4 EPB41L2 RBM5 SEMA6D
DCHS1 NYNRIN PTH1R MEOX2 WIF1 FAM162B RBMS2 DDX17 ADH1B LIFR DAAM2 IL11RA WNT2 BMP5 CALCOCO1 GATA6 RASL12 LAMP3 COL6A6 SLC25A27 TNS1 ARHGAP31 EDNRB RNF146 FBLN5
KANK2 CYBRD1 KCTD12 GABBR1 PIEZO2 APLNR TAPT1 TBX2 SFTA3 ITGA8 ARHGEF17 SLC12A4 MTARC2 FRY ACADL NXF1 CACNA2D2 RHOJ FGFR2 RUFY3 ADD1 ZNF423 CIRBP LAMA4 ROBO2
EOGT NPNT SIK2 IL1R1 SYT15 FREM1 TNS2 SHC3 SECISBP2L ACSS3 NKTR ARGLU1 HECTD2 TTLL3 GOLGA8B ARHGEF40 FZD1 GPC3 NOTCH4 QKI TGFB3 EPB41L5 PDZD2 SASH1 PTPRD
SELENOP COLEC12 ARAP3 CD93 ZBTB4 TACC1 WWC2 CYYR1 LRCH2 LDB2 MEF2A PLPP3 TLE2 CGNL1 ZDHHC17 DACH1 LGI3 NID1 SNX1 CTDSP2 KIAA0408 VPS39 KCNJ8 ZNF516 LMO7
CSAD ERG AFF3 RBM6 ARMCX4 VASH1 ABCA3 CD34 FREM2 BMPR2 CD302 TMEM132C CABLES1 PCDH12 YAP1 SHROOM4 RTL5 ATP11A COL21A1 TMEM198B SKI PLA2G4F AASS TRPC6 ADGRL2
PHC1 DOCK6 AQP4 ZMIZ1 SVEP1 PDGFRB KDR CLDN18 UBL3 SLIT2 ELAPOR2 ARHGEF2 ADAMTS8 DUOX1 CLIC5 TEK ANKRD29 TIMP3 MYH10 LYVE1 TMPRSS2 OGA PTPRM C1QTNF7 DOCK4
LIMD1 LRP1 UNC13B EMP2 SH3D19 CDH5 EPAS1 TCF4 UNC5C BTNL9 C14orf132 HLX ETV1 PRSS35 PNISR SFTPA1 GOLGA8A ZNF10 DPYSL2 ETS2 CAT HHIP CRTAC1 PTCH1 RPS6KA2
A2M PLPPR4 NDNF NPHP3 CDO1 RBMS1 LAPTM4A RUNX1T1 MFSD2A SEMA6A LHFPL6 ETV5 NR4A1 ADGRA2 FMNL3 CNTN3 NREP KDM5D ADARB1 SOX5 PRDM16 ARHGAP24 RTKN2 AHSA2P IGSF10
FHDC1 EPM2AIP1 LMTK1 FGD5 HECW2 PID1 ENTREP1 RGL1 PREX2 STAT2 SPRING1 NFIX HEPH KLHL3 MYO15B ZNF521 SRSF11 ABI3BP PCDHGC3 FBN3 NDN NR3C2 APCDD1 SFTPA2 ADGRF5
PEG3 LTBP4 VEGFD FBXL7 LAMB2 SH3PXD2A IKZF4 KIDINS220 CPAMD8 ECHDC2 FAM13C COL5A3 HEG1 CERT1 SPON1 HSD17B4 NPR1 CACHD1 DMTF1 SFTPD GATA5 SELENBP1 EGFL6 HSD17B6 ANOS1
GPRASP1 BCL6B STARD13 SLC46A2 PLXNA2 DENND3 SIDT2 ECM2 LRRC36 TSPAN12 GRIA1 SLC39A8 PRICKLE2 BMPER PRDM11 CCDC50 CALCRL ZNF503 OTUD3 JMJD7-PLA2G4B N4BP2L2 TMEM98 ACE ADCY8 NRBP2
